photoreceptor connecting cilium
Xenopus tropicalis, Gene Ontology annotations

The portion of the photoreceptor cell cilium linking the photoreceptor inner and outer segments. It's considered to be equivalent to the ciliary transition zone.

Identifier: GO:0032391
Parent terms: is a ciliary transition zone; part of photoreceptor cell cilium
Child terms with annotated genes: photoreceptor distal connecting cilium (2)
Aspect: cellular component
Evidence codes: IBA biological aspect of ancestor; IEA electronic annotation

Genes annotated directly (2):
- ush2a (usherin): located in, IEA
- topors (topoisomerase I binding, arginine/serine-rich, E3 ubiquitin protein ligase): located in, IEA

Genes annotated directly: is active in, IBA (5):
- rpgrip1 (RPGR interacting protein 1)
- rpgrip1l (RPGRIP1-like)
- fam161a (FAM161A, centrosomal protein)
- rp1l1 (retinitis pigmentosa 1 like 1)
- poc5 (POC5 centriolar protein)

Further genes annotated to more specific terms (2):
- LOC100493599 (spermatogenesis-associated protein 7 homolog)
- spata7 (spermatogenesis associated 7)
